Phenotype: Lymphangioma
Species: Homo sapiens
Database: Human Phenotype Ontology gene annotations
Description: Lymphangiomas are rare congenital malformations consisting of focal proliferations of well-differentiated lymphatic tissue in multi cystic or sponge like structures. Lymphangioma is usually asymptomatic due to its soft consistency but compression of adjacent structures can be seen due to the mass effect of a large tumor.
Identifier: HP:0100764
Parent terms: is a Abnormality of the lymphatic system

Genes with this phenotype in their diseases (11):
- ADAMTS3 (ADAM metallopeptidase with thrombospondin type 1 motif 3): Hennekam syndrome (ORPHA:2136, very frequent)
- AKT1 (AKT serine/threonine kinase 1): Proteus syndrome (OMIM:176920); Proteus syndrome (ORPHA:744, very frequent)
- CCBE1 (collagen and calcium binding EGF domains 1): Hennekam syndrome (ORPHA:2136, very frequent)
- COL18A1 (collagen type XVIII alpha 1 chain): Knobloch syndrome (ORPHA:1571, occasional)
- FAT4 (FAT atypical cadherin 4): Hennekam syndrome (ORPHA:2136, very frequent)
- IDH1 (isocitrate dehydrogenase (NADP(+)) 1): Ollier disease (ORPHA:296, occasional); Metaphyseal chondromatosis with D-2-hydroxyglutaric aciduria (ORPHA:99646, occasional)
- IDH2 (isocitrate dehydrogenase (NADP(+)) 2): Ollier disease (ORPHA:296, occasional)
- PAK2 (p21 (RAC1) activated kinase 2): Knobloch syndrome (ORPHA:1571, occasional)
- PIK3CA (phosphatidylinositol-4,5-bisphosphate 3-kinase catalytic subunit alpha): CLAPO syndrome (ORPHA:168984, very frequent)
- PTEN (phosphatase and tensin homolog): Segmental outgrowth-lipomatosis-arteriovenous malformation-epidermal nevus syndrome (ORPHA:137608, very frequent)
- PTH1R (parathyroid hormone 1 receptor): Ollier disease (ORPHA:296, occasional)
